# PMC3842959-pone.0081437.s006.xls-T Vs N down-Unnamed 32

Organism: Homo sapiens
Source: Enrichr library Rummagene signatures
Set type: gene sets mined from supplementary tables of open-access papers
Resource: https://rummagene.com/

Labelled down (206):
NUTM2F, CYSLTR2, UBXN10, CCDC30, ADAP1, IQSEC3, NRG1, GATAD2A, CCDC8, POU3F2, SYCE1, FAM181A, CDH26, KHSRP, MSX1, TMEM200A, CRYBA1, RASL12, SNPH, SLC9C1, NFATC4, KLF14, RCOR2, HUNK, SULT2A1,
COXFA4L2, UBL4B, CCDC136, SPTSSB, DRC10, TCHP, MAGEH1, DDX60, RFPL2, LZTS1, PIMREG, DIO3, OR2M7, RFPL4A, NLRP7, WNT10A, DYDC1, NLRP2, PAX3, DAGLA, SHROOM2, ARL14, HTRA3, LIPG, HIGD1B,
RAD9B, OR2AG2, SUPT16H, AACS, MNS1, OR2M3, ASNS, RGS20, ARAP3, LRTM2, OR2AG1, RABEP1, NR1D1, GCSH, MRGPRX2, TFAP4, MYO1A, PPM1N, MAK, NYX, MC2R, SOX5, ACTRT3, TMCO5A, NHLRC4,
CCDC190, SERTAD3, TMCO2, MIA2, TBL1Y, SCN4B, CMTR1, SLC38A12, CSPG4, TK1, CYP4X1, OPRM1, CTAGE8, CAMTA1, NEK6, NUTM2E, TNFRSF13C, WNT3A, COL6A2, LGSN, HJURP, POU2AF3, GPM6A, CALHM5, CTAGE1,
MINAR1, PPP2R5C, RFPL3, CTAGE6, NUTM2A, CTAGE4, UBA52, USP14, PCLO, CCR10, CTAGE15, CNKSR2, CTAGE9, MRGPRX3, CCDC27, NPAS1, KASH5, BMX, IGFBP1, GUCY1A1, OR51E2, WWOX, EFNB3, OR4F5, SLAMF1,
ZNF121, GDF3, FERMT1, RUNX1T1, NR3C1, OR2T35, LRRC10B, NRIP2, PWWP3B, RGS12, RFPL4AL1, LIG1, ZSCAN10, USP10, TBL1X, NUTM2G, NLRP3, SPATA22, EZH2, ICA1L, PRSS35, TMEM229A, PROK2, EGFL7, ZNF354C,
CASP8, SUCLG2, GCNT4, M1AP, TCF21, SGK2, CHP2, MATN1, MYBPC1, PRRX1, MAMLD1, NUTM2D, AGXT2, OR2T2, SPACA5, HEATR9, ANKRD23, ARHGAP39, NUTM2B, GOLGA7B, OR4F17, LRRC4B, HADH, TRPV2, SPACA5B,
NUP214, AMDHD1, FUT1, THRA, LAMC3, NAT2, OR4F4, ADGRB1, NTN1, OR2M5, RBP7, WFDC1, INPP5J, RS1, ATP1A2, ACSS2, PGM1, OR2M2, CDC42EP2, KHDC3L, NANOS1, PRSS50, MOB3C, NAT1, ADAD2,
ANKS6, RFPL1, ADRB3, IGDCC3, PABPC5, RNF152

Study: PMC3842959
